Gene list: OE21
Species: Homo sapiens
Database: Enrichr library DepMap WG CRISPR Screens Sanger CellLines 2019
Set type: genes whose CRISPR knockout reduces the fitness of a cancer cell line
Resource: https://depmap.org/

Genes (654):
GTF3C5, PIK3R4, MRPL33, UQCRB, GNG5, HGS, CLPB, SPANXN3, POLR1E, FAM25A, VPS16, MRPS22, EIF4B, HSF5, PPAT, TIMM23, CHCHD3, HSP90B1, AP3S1, IL36G, IRF2, DERL1, LRP12, ATP5F1C, MRPL19,
MLST8, RBM33, GOLT1B, ACTR8, GTF2IRD2B, SYT15, MAU2, GLE1, LEMD3, EXOSC1, MRPL4, PAXBP1, MRPL51, PTPN20, WWTR1, IER3IP1, ADAR, DNMT1, LUC7L2, UQCRH, BAZ1B, AIFM1, EP400, ARFRP1, RUMY4,
STXBP3, CNOT9, SEC63, HOXB9, ANLN, CD52, ZNF143, POLRMT, FEN1, WDR46, TPRKB, ALG10B, DEFB129, VPS13D, TMEM258, SRSF6, MRPL32, GPBP1L1, MTERF4, TUBG2, PPIL1, VPS37A, RBSN, METTL17, UQCRQ,
GTF3C4, GPR61, CTU2, UBA3, ZBED11, NDC1, CYP3A43, C5orf15, HMGN2, ZNF705G, HEXIM1, HUWE1, CWF19L2, C9orf78, TFAP4, MRPS33, MRPS18C, APIP, HEPN1, DPY30, DHX30, TBC1D10C, ANGPT1, VRK1, EXOC7,
GEN1, BARD1, DIPK1A, RNASEK, ITGB1, THG1L, SSR2, XPOT, OIP5, TPI1, COXFA4, RGS13, KAT5, UBAP2L, RTTN, CEP192, VARS2, PTP4A1, ZZZ3, HAPSTR1, LRRC28, PRP4K, L3MBTL1, ZMAT5, KRTAP9-2,
G3BP1, PFDN1, MMS19, DDX11, BPTF, PELO, MRPL50, KANSL1, RPL10, CENPH, SFSWAP, NDUFA1, TM2D1, SRP72, MRPL21, GTF2I, PPP1CA, CHMP5, MRPL54, CXXC1, ATF2, RBM48, SLC33A1, SLC25A5, CD3D,
NKAPD1, COX20, SMG7, ELP6, KRTAP12-4, MRPL10, EEF2KMT, CCNYL1, RAD9A, MRPS26, PERP, ZNF730, FAR2, TADA2A, UBE2N, VNN2, TCEAL9, SLC6A8, COX19, DENND1C, RAB10, PGK1, TBP, CDAN1, PSRC1,
E2F4, TM2D2, GFM1, MIS18BP1, IPO7, MRPS28, ZFAND1, CCDC12, ARHGAP11A, CAPRIN1, EDF1, VPS52, MYSM1, ZNF705D, SOX2, NBAS, EEF1G, NAF1, ALG13, CHCHD1, NACA, AIRIM, TUBE1, PAPPA, RASGRP2,
FAM133A, TIPARP, IL2RA, HSPA13, ITM2B, SNAPIN, RPN2, ELF1, MRPS6, NOC4L, FKBP9, CEP97, RSRC2, ZNF443, AP1S2, ANKRD49, NOP2, CTC1, ICE2, TSFM, CNN2, SVBP, FAM86C1P, KRTAP5-3, KLF16,
TTF1, UFC1, TIMM17A, PNISR, MTIF2, NOP9, MED12, MRPS25, POGZ, GAR1, STN1, MTERF2, CKS2, FNBP4, IFNA21, ACTR1A, MRPS34, C19orf53, PPP1R15B, EXOC1, FNBP1, TELO2, KDM2A, SLC39A10, INTS12,
FIS1, ZNF486, RGPD2, NFYB, BDP1, ELP2, NXT1, HUS1, PSMC5, SCYL1, TRIM49, MRPL17, NDUFAB1, VDAC2, CELSR2, EIF1AY, MRPL44, DEPDC7, SUMO2, MRPL42, DEFB106B, FKBPL, KIF2C, CDK2, SARNP,
RICTOR, RAP1B, ERBB3, TNPO1, GET3, DIS3, PPP2CA, RAB6A, LGALS9, LOX, PPP1R35, ATP6V0E1, CDCA5, RANBP2, MRPL58, BNIP3, RFK, UQCR11, DICER1, TFB1M, SLC4A7, CAMLG, PCDHGA1, MAD2L1BP, PPIE,
KLHL12, RRAGA, ZNF212, JPT1, KRTAP4-8, KIF18B, CEP70, SAFB, TADA3, NFE2L2, TRIP13, GMPR, ZNF559, MRGBP, LSM10, SHQ1, FAF2, TIMM8A, MRPL47, BIRC6, RBM44, RPL26L1, ISY1-RAB43, PKN2, MRPL28,
KRTAP10-3, MRPS24, KLF5, LIN54, MAFG, MRPL20, IFNA4, CCDC51, OSBP, SNRPC, ATP5MGL, ACO2, ORC3, TAMM41, UBA6, BTAF1, RGP1, PRR3, TRIM37, NOL11, STIL, TFDP1, MRPS35, TSEN54, PIK3CA,
RLIM, GGT1, TBC1D20, RPUSD4, POLR1D, H4C11, CCDC77, ZBTB41, KCNU1, ACTB, SASS6, CHM, TCEAL3, RARS2, SVIP, ING3, MAPRE1, DDX19A, TIMM29, CMTR1, HNRNPF, SNRNP48, NASP, GNB1L, H2BC5,
CRLS1, MRPL48, DIDO1, CYCS, PSMG1, LEMD2, RPAIN, TAF2, PIK3R1, MTPAP, RAB18, ALG8, METAP1, GTF2H4, PLA2G10, SCARF1, EHMT2, PPP2R1B, AMD1, HSD17B10, PPP2R3C, SHC1, ZNF674, CAB39, TRAPPC13,
TUBD1, CMC1, DYNLL1, DROSHA, ISCA2, ANKRD36, CCDC174, MRPL3, RBM7, ZCRB1, CFAP47, NOTCH2NLA, COG1, TACC3, ADH5, ZRSR2, DYNC2LI1, ACIN1, TUFM, RAB1A, VPS53, LENG8, YY1, MIX23, RTCB,
SMS, TIAL1, EGFR, H2AC4, INTS5, KRTAP19-6, GIPC2, DNM1L, UGT1A5, NOMO1, SMURF1, DHX33, MRPS5, KIAA1143, BRCA1, TRMT10C, SFTA2, NELFE, STRIP1, CDIPT, GTF3C3, RPN1, FNTB, CCP110, NPBWR2,
LIMS1, TRIM14, ASCC3, TCERG1, MRPL57, HSCB, SCGB1C1, PAPOLA, USP8, PSMG2, ATP5F1B, HCCS, DYDC1, NCKAP1, MOB4, CFAP20, GAB1, ZNF236, GRXCR2, LLPH, PPP4R2, ADAM10, LCE3D, ACTR3, COG3,
RAB7A, SAMD9L, DRD5, DDX1, TEX46, HEATR6, GSK3B, UBE2G2, TBCC, GTSE1, STT3A, SRPRB, ZNF574, MCPH1, FUBP1, H2BC26, PPRC1, PRCC, FAM91A1, NKAIN2, PRKG1, SUGT1, RBM28, LRPPRC, CCAR1,
PIK3C3, LTF, NAE1, MCTS1, MRPL43, ATP5PO, IFNL2, TAF8, NELFA, RFPL2, FXN, HNRNPM, RPRD1B, ADAMTS10, DDX51, RPL36AL, INTS15, EFR3A, INTS10, HIKESHI, IMPDH2, RWDD4, DAP, AARS2, HIGD1A,
PPP3CB, ZRANB2, KISS1, GET4, RSPH9, ATG3, AK2, IQGAP1, WNK1, CT83, PGAM1, DNAJC9, GPCPD1, NSMCE2, POU5F1, PA2G4, COG6, CNOT1, ASH2L, PFN1, RTRAF, BUD13, FTSJ3, SACK1D, RFC1,
CTU1, WDR7, H2AB1, NCK1, AP2A1, XRN1, MRPL41, GTF2H2, MRPS2, IDH3A, URM1, TYMS, MIEF1, BOLA3, MRPL23, ATP5PD, OCM2, PIP5K1A, E4F1, NANOGNB, LCA5L, RBM18, DRG1, TEAD3, RPRD1A,
ADAT3, PIGC, TMEM97, CENPQ, RTEL1, RPS19BP1, RPS6KB1, DPAGT1, MYBL2, TOMM20, TIMM22, PCMTD1, COG8, PTMA, COP1, H2BC12, CLTA, CCDC86, VHL, MRPS31, TARS2, NUP35, CACNG2, VPS45, FMC1-LUC7L2,
HMGXB3, MCL1, ASNS, DDX42, MRPL45, TGIF1, COX7C, SHLD2, WDR83, MRPL37, SCG5, NMT1, RAB5C, GET1, SNAP23, LARS2, LAGE3, GTF2IRD2, YWHAE, IL5, MRPL11, GSTA5, MRPL9, MPHOSPH8, KMT5A,
PRKRIP1, SOS1, TXNDC9, CYFIP1, CFL1, PDCD5, TVP23C, LGALS9C, STX4, ARL1, BAMBI, C12orf75, FOXK1, RAB1B, MRPL38, FAM133B, RIC1, NFYA, GPR34, SLC25A28, BRD2, ACLY, CBX3, TDP2, MRPL27,
PDZD9, CDK6, NAA25, MPHOSPH6
